Disease: coloboma
Species: Xenopus laevis
Database: Alliance of Genome Resources disease annotations
Description: An eye disease characterized by missing pieces of tissue in structures that form the eye, such as the iris, retina, choroid or optic disc.
Identifier: DOID:12270
Synonyms: agenesis of macula; COI; coloboma of eye; coloboma of iris, choroid, and retina; colobomas; congenital ocular coloboma
Parent terms: is a Eye Abnormalities
Child terms with annotated genes: Kahrizi syndrome (2); Baraitser-Winter syndrome (4); corpus callosum agenesis-intellectual disability-coloboma-micrognathia syndrome (1); renal coloboma syndrome (2); uveal coloboma-cleft lip and palate-intellectual disability (2); COACH syndrome (3); Temtamy syndrome (1); syndromic microphthalmia 14 (2); CHIME syndrome (1); coloboma of optic nerve (2)
Evidence codes: IEA electronic annotation

Associated genes (10):
- stra6.L (signaling receptor and transporter of retinol STRA6 L homeolog): implicated via orthology, IEA based on STRA6 (Hsa)
- frem1l.L (FRAS1 related extracellular matrix 1 like L homeolog): implicated via orthology, IEA based on FREM1 (Hsa)
- sall2.S (spalt-like transcription factor 2 S homeolog): implicated via orthology, IEA based on SALL2 (Hsa)
- stra6.S (signaling receptor and transporter of retinol STRA6 S homeolog): implicated via orthology, IEA based on STRA6 (Hsa)
- frem1.L (FRAS1 related extracellular matrix 1 L homeolog): implicated via orthology, IEA based on FREM1 (Hsa)
- mab21l2.L (mab-21-like 2 L homeolog): implicated via orthology, IEA based on MAB21L2 (Hsa)
- mab21l2.S (mab-21-like 2 S homeolog): implicated via orthology, IEA based on MAB21L2 (Hsa)
- nhej1.S (non-homologous end joining factor 1 S homeolog): implicated via orthology, IEA based on NHEJ1 (Hsa)
- sall2.L (spalt-like transcription factor 2 L homeolog): implicated via orthology, IEA based on SALL2 (Hsa)
- tmem67.S (transmembrane protein 67 S homeolog): implicated via orthology, IEA based on TMEM67 (Hsa)

Further genes annotated to more specific terms (17):
actb.L, actb.S, actg1.L, actg1.S, c7h12orf57.L, cc2d2a.L, igbp1.L, pax2.L, pax2.S, pax6.L, pax6.S, pigl.L, rpgrip1l.L, srd5a3.L, srd5a3.S, yap1.L, yap1.S
